Compound: PF-562271
Species: Homo sapiens
Database: Probes & Drugs

Targets (125):
- LRRK2 (leucine rich repeat kinase 2): biochemical pActivity 6.8
- MATK (megakaryocyte-associated tyrosine kinase): biochemical pActivity 7.0
- CDC42BPA (CDC42 binding protein kinase alpha): biochemical pActivity 5.2
- MARK3 (microtubule affinity regulating kinase 3): biochemical pActivity 6.17
- PRKCG (protein kinase C gamma): biochemical pActivity 5.2
- CAMK2G (calcium/calmodulin dependent protein kinase II gamma): biochemical pActivity 5.6
- FGFR1 (fibroblast growth factor receptor 1): biochemical pActivity 6.2
- RPS6KA3 (ribosomal protein S6 kinase A3): biochemical pActivity 6.3
- MAPK7 (mitogen-activated protein kinase 7): biochemical pActivity 5.52
- PRKCQ (protein kinase C theta): biochemical pActivity 7.7
- PKN1 (protein kinase N1): biochemical pActivity 5.1
- MAPK9 (mitogen-activated protein kinase 9): biochemical pActivity 5.8
- PKN2 (protein kinase N2): biochemical pActivity 6.1
- MAP4K1 (mitogen-activated protein kinase kinase kinase kinase 1): biochemical pActivity 5.4
- MELK (maternal embryonic leucine zipper kinase): biochemical pActivity 6.44
- SRC (SRC proto-oncogene, non-receptor tyrosine kinase): biochemical pActivity 6.3
- PRKCD (protein kinase C delta): biochemical pActivity 5.34
- PRKD2 (protein kinase D2): biochemical pActivity 5.79
- MET (MET proto-oncogene, receptor tyrosine kinase): biochemical pActivity 6.15
- IRAK1 (interleukin 1 receptor associated kinase 1): biochemical pActivity 5.7
- MST1R (macrophage stimulating 1 receptor): biochemical pActivity 6.6
- STK4 (serine/threonine kinase 4): biochemical pActivity 5.23
- SGK2 (serum/glucocorticoid regulated kinase 2): biochemical pActivity 5.6
- KDR (kinase insert domain receptor): biochemical pActivity 6.4
- DAPK3 (death associated protein kinase 3): biochemical pActivity 6.0
- ROS1 (ROS proto-oncogene 1, receptor tyrosine kinase): biochemical pActivity 7.9
- ALK (ALK receptor tyrosine kinase): biochemical pActivity 6.7
- MAP3K11 (mitogen-activated protein kinase kinase kinase 11): biochemical pActivity 6.35
- STK3 (serine/threonine kinase 3): biochemical pActivity 5.92
- CLK1 (CDC like kinase 1): biochemical pActivity 6.44
- BRSK1 (BR serine/threonine kinase 1): biochemical pActivity 5.3
- CDK13 (cyclin dependent kinase 13): biochemical pActivity 5.35
- CSNK2A2 (casein kinase 2 alpha 2): biochemical pActivity 6.0
- MAPK15 (mitogen-activated protein kinase 15): biochemical pActivity 5.83
- SLK (STE20 like kinase): biochemical pActivity 5.86
- LCK (LCK proto-oncogene, Src family tyrosine kinase): biochemical pActivity 6.3
- PDGFRB (platelet derived growth factor receptor beta): biochemical pActivity 6.0
- CHEK2 (checkpoint kinase 2): biochemical pActivity 6.1
- ROCK1 (Rho associated coiled-coil containing protein kinase 1): biochemical pActivity 5.7
- CDK9 (cyclin dependent kinase 9): biochemical pActivity 6.54
- STK26 (serine/threonine kinase 26): biochemical pActivity 7.92
- MAP2K2 (mitogen-activated protein kinase kinase 2): biochemical pActivity 5.6
- CLK2 (CDC like kinase 2): biochemical pActivity 6.9
- TAOK1 (TAO kinase 1): biochemical pActivity 6.7
- PAK1 (p21 (RAC1) activated kinase 1): biochemical pActivity 5.4
- ROCK2 (Rho associated coiled-coil containing protein kinase 2): biochemical pActivity 5.7
- CSNK2A1 (casein kinase 2 alpha 1): biochemical pActivity 6.0
- MAP3K10 (mitogen-activated protein kinase kinase kinase 10): biochemical pActivity 6.7
- SRPK1 (SRSF protein kinase 1): biochemical pActivity 5.8
- PRKX (protein kinase cAMP-dependent X-linked catalytic subunit): biochemical pActivity 6.1
- MAPK1 (mitogen-activated protein kinase 1): biochemical pActivity 6.56
- MAP3K20 (mitogen-activated protein kinase kinase kinase 20): biochemical pActivity 5.3
- MARK2 (microtubule affinity regulating kinase 2): biochemical pActivity 6.07
- TYK2 (tyrosine kinase 2): biochemical pActivity 6.5
- GSK3B (glycogen synthase kinase 3 beta): biochemical pActivity 6.58
- BLK (BLK proto-oncogene, Src family tyrosine kinase): biochemical pActivity 6.4
- HIPK4 (homeodomain interacting protein kinase 4): biochemical pActivity 6.3
- TAOK3 (TAO kinase 3): biochemical pActivity 4.92
- MAP4K2 (mitogen-activated protein kinase kinase kinase kinase 2): biochemical pActivity 5.8
- CDK5 (cyclin dependent kinase 5): biochemical pActivity 7.06
- SIK2 (salt inducible kinase 2): biochemical pActivity 6.7
- GRK5 (G protein-coupled receptor kinase 5): biochemical pActivity 5.6
- MINK1 (misshapen like kinase 1): biochemical pActivity 6.2
- LTK (leukocyte receptor tyrosine kinase): biochemical pActivity 6.5
- IGF1R (insulin like growth factor 1 receptor): biochemical pActivity 6.1
- CLK4 (CDC like kinase 4): biochemical pActivity 7.2
- MAP4K5 (mitogen-activated protein kinase kinase kinase kinase 5): biochemical pActivity 6.9
- HCK (HCK proto-oncogene, Src family tyrosine kinase): biochemical pActivity 5.5
- EPHA2 (EPH receptor A2): biochemical pActivity 5.9
- FLT1 (fms related receptor tyrosine kinase 1): biochemical pActivity 6.1
- JAK2 (Janus kinase 2): biochemical pActivity 7.1
- TSSK1B (testis specific serine kinase 1B): biochemical pActivity 5.8
- CDK2 (cyclin dependent kinase 2): biochemical pActivity 6.54
- STK17A (serine/threonine kinase 17a): biochemical pActivity 5.9
- JAK3 (Janus kinase 3): biochemical pActivity 6.0
- AXL (AXL receptor tyrosine kinase): biochemical pActivity 6.7
- BCL6 (BCL6 transcription repressor): biochemical pActivity 4.06
- PTK2 (protein tyrosine kinase 2): inhibitor; biochemical pActivity 8.82; cellular pActivity 8.43; drug target
- FYN (FYN proto-oncogene, Src family tyrosine kinase): biochemical pActivity 5.7
- AURKA (aurora kinase A): inhibitor; biochemical pActivity 6.84
- AURKB (aurora kinase B): biochemical pActivity 6.6
- PLK4 (polo like kinase 4): biochemical pActivity 6.2
- CSNK1G2 (casein kinase 1 gamma 2): biochemical pActivity 5.58
- RPS6KB1 (ribosomal protein S6 kinase B1): biochemical pActivity 5.5
- BMP2K (BMP2 inducible kinase): biochemical pActivity 5.53
- CDK3 (cyclin dependent kinase 3): biochemical pActivity 5.46
- FLT4 (fms related receptor tyrosine kinase 4): biochemical pActivity 6.6
- BTK (Bruton tyrosine kinase): biochemical pActivity 5.7
- PRKD3 (protein kinase D3): biochemical pActivity 5.9
- FRK (fyn related Src family tyrosine kinase): biochemical pActivity 7.4
- CAMK2D (calcium/calmodulin dependent protein kinase II delta): biochemical pActivity 5.4
- ERCC2 (ERCC excision repair 2, TFIIH core complex helicase subunit): biochemical pActivity 5.58
- PRKACA (protein kinase cAMP-activated catalytic subunit alpha): biochemical pActivity 6.8
- STK11 (serine/threonine kinase 11): biochemical pActivity 6.2
- CDK7 (cyclin dependent kinase 7): biochemical pActivity 6.79
- IRAK4 (interleukin 1 receptor associated kinase 4): biochemical pActivity 5.98
- PAK4 (p21 (RAC1) activated kinase 4): biochemical pActivity 6.3
- PDPK1 (3-phosphoinositide dependent protein kinase 1): biochemical pActivity 6.0
- LYN (LYN proto-oncogene, Src family tyrosine kinase): biochemical pActivity 7.0
- MAP4K4 (mitogen-activated protein kinase kinase kinase kinase 4): biochemical pActivity 6.42
- FGFR3 (fibroblast growth factor receptor 3): biochemical pActivity 6.2
- CYP3A4 (cytochrome P450 family 3 subfamily A member 4): biochemical pActivity 4.92
- MAPK12 (mitogen-activated protein kinase 12): biochemical pActivity 5.6
- FER (FER tyrosine kinase): biochemical pActivity 6.09
- STK16 (serine/threonine kinase 16): biochemical pActivity 6.86
- CAMKK2 (calcium/calmodulin dependent protein kinase kinase 2): biochemical pActivity 6.5
- HIPK2 (homeodomain interacting protein kinase 2): biochemical pActivity 6.7
- MAPK10 (mitogen-activated protein kinase 10): biochemical pActivity 6.6
- PRKAA1 (protein kinase AMP-activated catalytic subunit alpha 1): biochemical pActivity 6.4
- CDK1 (cyclin dependent kinase 1): biochemical pActivity 6.51
- GSK3A (glycogen synthase kinase 3 alpha): biochemical pActivity 6.58
- PTK2B (protein tyrosine kinase 2 beta): inhibitor; biochemical pActivity 7.89; cellular pActivity 7.36
- CDK16 (cyclin dependent kinase 16): biochemical pActivity 5.7
- TBK1 (TANK binding kinase 1): biochemical pActivity 5.7
- NTRK1 (neurotrophic receptor tyrosine kinase 1): biochemical pActivity 6.4
- RET (ret proto-oncogene): biochemical pActivity 6.5
- FLT3 (fms related receptor tyrosine kinase 3): inhibitor; biochemical pActivity 7.01
- MAP2K6 (mitogen-activated protein kinase kinase 6): biochemical pActivity 5.71
- INSR (insulin receptor): biochemical pActivity 6.3
- CSNK1G1 (casein kinase 1 gamma 1): biochemical pActivity 5.4
- ITK (IL2 inducible T cell kinase): biochemical pActivity 7.1
- MARK4 (microtubule affinity regulating kinase 4): biochemical pActivity 7.07
- CDK17 (cyclin dependent kinase 17): biochemical pActivity 7.05
- TNK2 (tyrosine kinase non receptor 2): biochemical pActivity 5.9
- NTRK2 (neurotrophic receptor tyrosine kinase 2): biochemical pActivity 7.4
